Relations of Homo sapiens VKORC1 in curated interaction databases, through Pathway Commons

VKORC1 interacts with AHSG (BioGRID) [PMID 21103663]; APLP2 (BioGRID) [PMID 21103663]; APOA1 (BioGRID) [PMID 21103663]; APOA2 (BioGRID) [PMID 21103663]; APOC1 (BioGRID) [PMID 21103663]; APOC3 (BioGRID) [PMID 21103663]; APOC4 (BioGRID) [PMID 21103663]; ARL6IP5 (BioGRID) [PMID 21103663]; ASGR1 (BioGRID) [PMID 21103663]; ASGR2 (BioGRID) [PMID 21103663]; ATP5MC3 (BioGRID) [PMID 21103663]; ATP6AP2 (BioGRID) [PMID 21103663]; BCAP31 (BioGRID) [PMID 21103663]; BIK (IntAct) [PMID 32296183]; C1S (BioGRID) [PMID 21103663]; CAV2 (BioGRID) [PMID 33961781]; CCDC12 (BioGRID) [PMID 21103663]; CCDC167 (BioGRID) [PMID 21103663]; CD63 (BioGRID) [PMID 21103663]; CD81 (BioGRID) [PMID 21103663]; CD9 (BioGRID) [PMID 21103663]; CDC23 (IntAct/BioGRID) [PMID 26496610]; CLDN10 (BioGRID) [PMID 21103663]; CNN3 (BioGRID) [PMID 21103663]; CNR2 (IntAct/BioGRID) [PMID 31616248].
VKORC1 interacts with COMT (BioGRID) [PMID 21103663]; CPLX4 (IntAct/BioGRID) [PMID 32296183]; CREB3 (IntAct/BioGRID) [PMID 21516116, 31515488]; CREB3L1 (IntAct/BioGRID) [PMID 32296183]; CUL4B (BioGRID) [PMID 28225217]; CXADR (BioGRID) [PMID 21103663]; DPM2 (BioGRID) [PMID 21103663]; EBP (BioGRID) [PMID 21103663]; ECHDC1 (BioGRID) [PMID 21103663]; ERGIC3 (IntAct) [PMID 32296183]; ESR1 (IntAct/BioGRID) [PMID 31527615]; ESR2 (BioGRID) [PMID 29509190]; FAM209A (IntAct/BioGRID) [PMID 32296183]; FAM210B (IntAct/BioGRID) [PMID 32296183]; FGG (BioGRID) [PMID 21103663]; FGL1 (BioGRID) [PMID 21103663]; FHIP1A (IntAct) [PMID 34882091]; FIS1 (BioGRID) [PMID 21103663]; FTL (BioGRID) [PMID 21103663]; GJB1 (BioGRID) [PMID 21103663]; GOLT1B (IntAct/BioGRID) [PMID 26496610]; GORAB (IntAct/BioGRID) [PMID 32296183]; GPR152 (IntAct/BioGRID) [PMID 32296183]; H4C1 (BioGRID) [PMID 30804502]; H4C11 (BioGRID) [PMID 30804502].
VKORC1 interacts with H4C12 (BioGRID) [PMID 30804502]; H4C13 (BioGRID) [PMID 30804502]; H4C14 (BioGRID) [PMID 30804502]; H4C15 (BioGRID) [PMID 30804502]; H4C16 (BioGRID) [PMID 30804502]; H4C2 (BioGRID) [PMID 30804502]; H4C3 (BioGRID) [PMID 30804502]; H4C4 (BioGRID) [PMID 30804502]; H4C5 (BioGRID) [PMID 30804502]; H4C6 (BioGRID) [PMID 30804502]; H4C8 (BioGRID) [PMID 30804502]; H4C9 (BioGRID) [PMID 30804502]; HAMP (BioGRID) [PMID 21103663]; HDAC6 (IntAct/BioGRID) [PMID 21103663, 26496610]; HNF4A (BIND) [PMID 14988562]; HOMER2 (BioGRID) [PMID 21103663]; HP (BioGRID) [PMID 21103663]; HPR (BioGRID) [PMID 21103663]; HSCB (IntAct/BioGRID) [PMID 28380382]; HSD17B7 (BioGRID) [PMID 21103663]; IFITM3 (BioGRID) [PMID 21103663]; ILK (IntAct/BioGRID) [PMID 23455922]; JAGN1 (BioGRID) [PMID 21103663]; KCNK17 (BioGRID) [PMID 21103663]; LIG4 (BioGRID) [PMID 22990118].
VKORC1 interacts with LMBR1L (BioGRID) [PMID 31073040]; LMNA (BioGRID) [PMID 24623722]; MANBAL (IntAct/BioGRID) [PMID 32296183]; MEP1B (IntAct) [PMID 27180358]; MSMO1 (BioGRID) [PMID 21103663]; MSRB1 (BioGRID) [PMID 21103663]; MT1X (BioGRID) [PMID 21103663]; MUC1 (IntAct/BioGRID) [PMID 32296183]; NR2C2 (BioGRID) [PMID 30463901]; NR3C1 (BioGRID) [PMID 31182584]; OS9 (BioGRID) [PMID 33961781]; PCDH1 (BioGRID) [PMID 21103663]; PCMT1 (BioGRID) [PMID 21103663]; PDIA6 (BioGRID) [PMID 21103663]; PDK1 (IntAct/BioGRID) [PMID 26496610]; PIGH (BioGRID) [PMID 21103663]; PLP2 (BioGRID) [PMID 21103663]; POMK (IntAct/BioGRID) [PMID 32707033]; PPA2 (BioGRID) [PMID 21103663]; PPIB (BioGRID) [PMID 21103663]; PROCR (BioGRID) [PMID 21103663]; PROM1 (IntAct) [PMID 23084749]; PSCA (BioGRID) [PMID 33961781]; REEP5 (BioGRID) [PMID 21103663]; RMDN1 (BioGRID) [PMID 21103663].
VKORC1 interacts with RMDN3 (IntAct/BioGRID) [PMID 32296183]; RMND5A (BioGRID) [PMID 21103663]; SAA1 (BioGRID) [PMID 21103663]; SAR1A (IntAct) [PMID 32296183]; SAT1 (BioGRID) [PMID 21103663]; SCGB2A2 (BioGRID) [PMID 33961781]; SERP1 (BioGRID) [PMID 21103663]; SERPINA1 (BioGRID) [PMID 21103663]; SLC15A3 (BioGRID) [PMID 21103663]; SLC22A2 (BioGRID) [PMID 31318583]; SLC25A1 (BioGRID) [PMID 21103663]; SLC31A2 (BioGRID) [PMID 21103663]; SLC7A14 (IntAct/BioGRID) [PMID 32296183]; SNORA12 (BioGRID) [PMID 21103663]; SPTSSA (BioGRID) [PMID 21103663]; STAT6 (BioGRID) [PMID 21103663]; SURF4 (BioGRID) [PMID 21103663]; TF (BioGRID) [PMID 21103663]; TM4SF5 (BioGRID) [PMID 33961781]; TMBIM4 (BioGRID) [PMID 21103663]; TMEM120A (BioGRID) [PMID 21103663]; TMEM134 (BioGRID) [PMID 21103663]; TMEM176A (BioGRID) [PMID 21103663]; TMEM192 (BioGRID) [PMID 33545068]; TMEM230 (BioGRID) [PMID 21103663].
VKORC1 interacts with TMEM242 (BioGRID) [PMID 21103663]; TMEM256 (BioGRID) [PMID 21103663]; TMEM35B (BioGRID) [PMID 21103663]; TMEM45B (BioGRID) [PMID 21103663]; TMEM63B (IntAct/BioGRID) [PMID 26496610]; TMPRSS11B (IntAct/BioGRID) [PMID 28514442, 33961781]; TMPRSS2 (IntAct) [PMID 32296183]; TMT1B (BioGRID) [PMID 21103663]; TRAM1 (BioGRID) [PMID 21103663]; TREX1 (BioGRID) [PMID 21103663]; UBQLN2 (BioGRID) [PMID 30442662]; VAPA (IntAct/BioGRID) [PMID 26496610]; VAPB (BioGRID) [PMID 21103663]; VKORC1L1 (BioGRID) [PMID 21103663]; YIF1A (BioGRID) [PMID 21103663]; ZCCHC24 (BioGRID) [PMID 21103663].